# damage

Organism: Homo sapiens
Source: Enrichr library Enrichr Users Contributed Lists 2020
Set type: gene lists contributed by users
Resource: https://maayanlab.cloud/Enrichr

Genes (46):
- AGBL4 (AGBL carboxypeptidase 4)
- AJAP1 (adherens junctions associated protein 1)
- APOC1 (apolipoprotein C1)
- APOE (apolipoprotein E)
- ARMC3 (armadillo repeat containing 3)
- ATP6V0A1 (ATPase H+ transporting V0 subunit a1)
- BCAM (basal cell adhesion molecule (Lutheran blood group))
- CADM1 (cell adhesion molecule 1)
- CDH13 (cadherin 13)
- DOCK2 (dedicator of cytokinesis 2)
- DPP6 (dipeptidyl peptidase like 6)
- ELAVL4 (ELAV like RNA binding protein 4)
- FARS2 (phenylalanyl-tRNA synthetase 2, mitochondrial)
- FBLN1 (fibulin 1)
- FBLN7 (fibulin 7)
- HPSE2 (heparanase 2 (inactive))
- IGF2BP3 (insulin like growth factor 2 mRNA binding protein 3)
- ITSN1 (intersectin 1)
- LRP1B (LDL receptor related protein 1B)
- MDH1 (malate dehydrogenase 1)
- NKTR (natural killer cell triggering receptor)
- OPCML (opioid binding protein/cell adhesion molecule like)
- PARVG (parvin gamma)
- PDZRN4 (PDZ domain containing ring finger 4)
- PPFIA2 (PPFI scaffold protein A2)
- PREX2 (phosphatidylinositol-3,4,5-trisphosphate dependent Rac exchange factor 2)
- PRKCH (protein kinase C eta)
- RAB11FIP3 (RAB11 family interacting protein 3)
- SCARB1 (scavenger receptor class B member 1)
- SCG5 (secretogranin V)
- SEC22C (SEC22 homolog C, vesicle trafficking protein)
- SORCS2 (sortilin related VPS10 domain containing receptor 2)
- SPEG (striated muscle enriched protein kinase)
- SS18L2 (SS18 like 2)
- SYT9 (synaptotagmin 9)
- THA1P (threonine aldolase 1, pseudogene)
- TLE1 (TLE family member 1, transcriptional corepressor)
- TLE2 (TLE family member 2, transcriptional corepressor)
- TMEM87B (transmembrane protein 87B)
- TNS4 (tensin 4)
- TOMM40 (translocase of outer mitochondrial membrane 40)
- TTYH1 (tweety family member 1)
- USP32 (ubiquitin specific peptidase 32)
- USP6 (ubiquitin specific peptidase 6)
- WDPCP (WD repeat containing planar cell polarity effector)
- ZBTB47 (zinc finger and BTB domain containing 47)
